FRZB (Homo sapiens): relations recorded in curated interaction databases

FRZB interacts with BBS10 (IntAct/BioGRID) [PMID 21900206]; CYSRT1 (IntAct/BioGRID) [PMID 32296183]; EHF (IntAct/BioGRID) [PMID 21900206]; ELF5 (IntAct/BioGRID) [PMID 21900206]; PNO1 (IntAct/BioGRID) [PMID 21900206]; POLA2 (IntAct/BioGRID) [PMID 21900206]; PRNP (BioGRID) [PMID 36543142]; RBX1 (IntAct/BioGRID) [PMID 21900206]; SMAD1 (IntAct/BioGRID) [PMID 21900206]; SMC3 (IntAct/BioGRID) [PMID 30021884].